Organism: Homo sapiens
Source: Gene Ontology annotations
Aspect: biological process
Evidence codes: IEA electronic annotation; ISS sequence or structural similarity

Genes annotated directly (4):
- CHRD (chordin): involved in, IEA
- ELOVL4 (ELOVL fatty acid elongase 4): involved in, IEA
- NOG (noggin): involved in, IEA
- SYT7 (synaptotagmin 7): involved in, ISS

GO term: short-term synaptic potentiation
The process by which synaptic transmission, induced by the arrival of a spike (action potential) at a synapse, acts to increase the amount of neurotransmitter released in response to the arrival of subsequent spikes. This effect is seen when a train of closely space spikes arrives at a synapse with a low initial release probability. It occurs in a timeframe of tens to hundreds of milliseconds.
Identifier: GO:1990926
Synonyms: synaptic facilitation
Parent terms: is a regulation of synaptic plasticity
